Organism: Drosophila melanogaster
Source: Gene Ontology annotations
Aspect: biological process
Evidence codes: IBA biological aspect of ancestor; IDA direct assay; IEA electronic annotation; IMP mutant phenotype; ISS sequence or structural similarity

Genes annotated directly (6):
- CG10700 (uncharacterized protein): involved in, ISS PMID:15764604
- CG4199 (uncharacterized protein): involved in, ISS
- Dcp-1 (Death caspase-1): involved in, IMP PMID:9422696; IEA
- Dredd (Death related ced-3/Nedd2-like caspase): involved in, IBA
- Drice (Death related ICE-like caspase): involved in, IDA PMID:15107838; IEA
- Dronc (Death regulator Nedd2-like caspase): involved in, IDA PMID:15107838

Further genes annotated to more specific terms (20):
CG12917, CG14062, CG14118, CG14120, CG18635, CG32579, CG33346, CG3819, CG6839, Dcr-1, Dcr-2, DNaseII, Drep1, Drep4, EndoG, Sid, Tengl1, Tengl2, Tengl3, Tengl4

GO term: execution phase of apoptosis
A stage of the apoptotic process that starts with the controlled breakdown of the cell through the action of effector caspases or other effector molecules (e.g. cathepsins, calpains etc.). Key steps of the execution phase are rounding-up of the cell, retraction of pseudopodes, reduction of cellular volume (pyknosis), chromatin condensation, nuclear fragmentation (karyorrhexis), plasma membrane blebbing and fragmentation of the cell into apoptotic bodies. When the execution phase is completed, the cell has died.
Identifier: GO:0097194
Synonyms: execution phase of apoptotic process
Parent terms: is a cellular process; part of apoptotic process
Child terms with annotated genes: cellular component disassembly involved in execution phase of apoptosis (18); phosphatidylserine exposure on apoptotic cell surface (2)
